Organism: Homo sapiens
Source: Harmonizome dataset NURSA Protein Complexes
Set type: protein complex
Association: protein-protein complex associations by identification of protein in complex recovered using IP-MS
Measurement: protein complex by immuno-precipitation followed by mass spectrometry

Genes (72):
- ACTL6A (actin like 6A)
- HSPA1B (heat shock protein family A (Hsp70) member 1B)
- MAP2K2 (mitogen-activated protein kinase kinase 2)
- HNRNPK (heterogeneous nuclear ribonucleoprotein K)
- TUBA1B (tubulin alpha 1b)
- NOP56 (NOP56 ribonucleoprotein)
- RACGAP1 (Rac GTPase activating protein 1)
- PCBP2 (poly(rC) binding protein 2)
- SMARCC2 (SWI/SNF related BAF chromatin remodeling complex subunit C2)
- TUBB (tubulin beta class I)
- MARS1 (methionyl-tRNA synthetase 1)
- LMNA (lamin A/C)
- HSPA8 (heat shock protein family A (Hsp70) member 8)
- FIP1L1 (factor interacting with PAPOLA and CPSF1)
- HSPB1 (heat shock protein family B (small) member 1)
- HSP90AB1 (heat shock protein 90 alpha family class B member 1)
- ACTB (actin beta)
- ACTC1 (actin alpha cardiac muscle 1)
- DDB1 (damage specific DNA binding protein 1)
- KMT2C (lysine methyltransferase 2C)
- WDR5 (WD repeat domain 5)
- PPIA (peptidylprolyl isomerase A)
- HSPA9 (heat shock protein family A (Hsp70) member 9)
- NCOA6 (nuclear receptor coactivator 6)
- TARDBP (TAR DNA binding protein)
- VIM (vimentin)
- SRP14 (signal recognition particle 14)
- RARS1 (arginyl-tRNA synthetase 1)
- DDX17 (DEAD-box helicase 17)
- EEF1A1 (eukaryotic translation elongation factor 1 alpha 1)
- FASN (fatty acid synthase)
- NUMA1 (nuclear mitotic apparatus protein 1)
- PAXIP1 (PAX interacting protein 1)
- KARS1 (lysyl-tRNA synthetase 1)
- DSG1 (desmoglein 1)
- PGK1 (phosphoglycerate kinase 1)
- MUC16 (mucin 16, cell surface associated)
- KIF2C (kinesin family member 2C)
- KDM6A (lysine demethylase 6A)
- HSPA1L (heat shock protein family A (Hsp70) member 1 like)
- IQGAP1 (IQ motif containing GTPase activating protein 1)
- ALYREF (Aly/REF export factor)
- HSPA5 (heat shock protein family A (Hsp70) member 5)
- NDRG1 (N-myc downstream regulated 1)
- HNRNPU (heterogeneous nuclear ribonucleoprotein U)
- RPLP1 (ribosomal protein lateral stalk subunit P1)
- TUBA3E (tubulin alpha 3e)
- HNRNPM (heterogeneous nuclear ribonucleoprotein M)
- S100A8 (S100 calcium binding protein A8)
- EIF4A3 (eukaryotic translation initiation factor 4A3)
- SERPINB13 (serpin family B member 13)
- RPL10A (ribosomal protein L10a)
- MYH9 (myosin heavy chain 9)
- TOP2A (DNA topoisomerase II alpha)
- GAPDH (glyceraldehyde-3-phosphate dehydrogenase)
- PRDX1 (peroxiredoxin 1)
- TKT (transketolase)
- EIF4A2 (eukaryotic translation initiation factor 4A2)
- ASH2L (ASH2 like, histone lysine methyltransferase complex subunit)
- NPM1 (nucleophosmin 1)
- ILF2 (interleukin enhancer binding factor 2)
- EPRS1 (glutamyl-prolyl-tRNA synthetase 1)
- SEC31A (SEC31 homolog A, COPII component)
- RBBP5 (RB binding protein 5, histone lysine methyltransferase complex subunit)
- HSP90B1 (heat shock protein 90 beta family member 1)
- TRIP13 (thyroid hormone receptor interactor 13)
- H2AC8 (H2A clustered histone 8)
- RPS27A (ribosomal protein S27a)
- S100A9 (S100 calcium binding protein A9)
- PUM1 (pumilio RNA binding family member 1)
- TUBB4B (tubulin beta 4B class IVb)
- CEP55 (centrosomal protein 55)

Gene list: BL1874 (NCOA6)
